Organism: Homo sapiens
Source: DSigDB
Evidence: PubChem bioassay activity

Targets (2):
- FGF22 (fibroblast growth factor 22)
- PAFAH1B2 (platelet activating factor acetylhydrolase 1b catalytic subunit 2)

Compound: 2-(4-chloro-2-cyclohexylphenoxy)acetic acid
